# mll5-l complex

Organism: Homo sapiens
Source: Harmonizome dataset GO Cellular Component Annotations 2015
Set type: cellular component

A protein complex that can methylate lysine-4 of histone H3 and plays an essential role in retinoic-acid-induced granulopoiesis. MLL5 is the catalytic methyltransferase subunit, and the complex also contains serine/threonine kinase 38 (STK38), protein phosphatase 1 catalytic subunits, the host cell factor-1 N-terminal subunit, beta-actin, and O-GlcNAc transferase; the human genes encoding the subunits are MLL5, STK38, PPP1CA, PPP1CB, PPP1CC, HCFC1, ACTB and OGT, respectively. (Gene Ontology, GO_0070688)

Genes (8):
- ACTB (actin beta)
- HCFC1 (host cell factor C1)
- KMT2E (lysine methyltransferase 2E (inactive))
- OGT (O-linked N-acetylglucosamine (GlcNAc) transferase)
- PPP1CA (protein phosphatase 1 catalytic subunit alpha)
- PPP1CB (protein phosphatase 1 catalytic subunit beta)
- PPP1CC (protein phosphatase 1 catalytic subunit gamma)
- STK38 (serine/threonine kinase 38)

Link: http://amigo.geneontology.org/amigo/term/GO:0070688
